GABPB2 (Homo sapiens): relations recorded in MSigDB transcription factor motif sets

GABPB2 controls expression of AAAS; AAK1; ACIN1; ACP2; ACSL4; ACSL5; ACTB; ACTR6; ADNP; ADNP2; AGAP2; AGL; AGPAT4; ALDH16A1; AMD1; ANKRD17; ANKS1A; AOPEP; AP1M1; AP3S2; AP4E1; AP5M1; APEH; APOBR; APPL2.
GABPB2 controls expression of ARAP1; ARFIP2; ARHGAP1; ARHGAP15; ARHGAP4; ARHGAP45; ARHGEF6; ARHGEF7; ARL5B; ARPC1B; ARPC4; ARPP19; ARRB2; ASXL2; ATG5; ATM; ATOSB; ATP10B; ATP2C1; ATP6V0E1; ATP6V1A; ATP6V1D; ATP7A; AURKA; B3GAT3.
GABPB2 controls expression of BAG4; BAG6; BANF1; BATF2; BAX; BCAS3; BCAT2; BCL2L1; BCLAF1; BDNF; BIN2; BIN3; BMF; BMP2K; BMP4; BNIP2; BRCC3; BRD9; BRF2; BTAF1; BTBD1; C11orf24; C14orf119; C16orf46; C1orf122.
GABPB2 controls expression of C2CD2L; C2orf49; C3orf38; C9orf40; CAAP1; CACNA1D; CADM1; CANX; CAP1; CAPZA1; CARD9; CARF; CAST; CATSPER2; CBFB; CBX8; CCAR2; CCDC171; CCDC25; CCDC6; CCDC71; CCDC85B; CCR6; CCR7; CCT6B.
GABPB2 controls expression of CCT7; CCZ1B; CD247; CD2BP2; CD40LG; CD53; CD79B; CDC45; CDC5L; CDH2; CDK11A; CDK11B; CDK13; CDK5; CDK8; CDK9; CDX2; CELF1; CEP135; CEP164; CEP44; CES2; CFAP36; CFAP57; CFAP68.
GABPB2 controls expression of CHERP; CHM; CHMP1B; CHPF; CHUK; CIAO1; CIAO2B; CIB1; CITED2; CKS1B; CLCN2; CLDN12; CLINT1; CLMN; CMAS; CMTM6; CNOT1; CNOT10; CNTN4; COG4; COMMD5; COPS3; COQ10B; CORO1C; COX15.
GABPB2 controls expression of COX17; COX6A1; CPEB4; CPNE8; CPSF7; CPT2; CRADD; CRB3; CREB3; CRIPT; CSAD; CSGALNACT2; CSNK2B; CSRNP3; CSTF1; CTDSP1; CTPS2; CTR9; CTSS; CTTNBP2NL; CUL7; CUTC; CWC25; CXCR3; CYB5R3.
GABPB2 controls expression of CYB5R4; CYTH4; CYTOR; DAPP1; DCAF10; DCTN5; DCUN1D3; DDIT3; DDOST; DDX1; DDX39B; DDX47; DDX5; DDX50; DEPDC4; DERL1; DES; DGKA; DGKZ; DGUOK; DHX8; DIABLO; DIAPH1; DIPK2A; DIS3L2.
GABPB2 controls expression of DLX4; DMBT1; DMP1; DMTF1; DNAI1; DNAJB9; DNAJC7; DNMT1; DNTTIP1; DOCK8; DOK1; DPCD; DPM1; DPP3; DPP8; DPYSL3; DTX2; DUSP5; DYNC2I2; E2F3; E2F5; EAPP; EBNA1BP2; EDC3; EDC4.
GABPB2 controls expression of EDEM2; EDRF1; EGR2; EIF1AD; EIF2B2; EIF2S1; EIF3H; EIF4A1; EIF5A; EIPR1; ELF4; ELK3; ELK4; ELMO1; ELOVL1; ELOVL5; ELOVL6; ELP2; EMG1; EML3; ENDOV; ENTR1; EPN1; ERCC1; ERF.
GABPB2 controls expression of ERH; ESM1; ETF1; ETV3; ETV5; EVI2B; EXOC5; EXOC7; EXOSC3; EXTL2; EYA1; FAM110A; FAM13B; FAM210A; FAM219A; FBXL9P; FBXO22; FBXO28; FBXO36; FBXO8; FBXW9; FCHO1; FCN1; FEZ2; FFAR4.
GABPB2 controls expression of FGD1; FGD2; FGF20; FIBP; FIGN; FIS1; FLT1; FMR1; FNTA; FOXP1; FRS2; FUCA1; FURIN; FXYD5; GAB2; GALNT10; GAR1; GEN1; GFI1; GFOD1; GGA1; GGT7; GIT2; GLA; GMPR2.
GABPB2 controls expression of GNAI3; GNB2; GNL2; GNL3L; GPALPP1; GPANK1; GPC4; GPR137B; GPR84; GRIN2B; GRWD1; GSKIP; GSPT2; GTF2A2; GTF2H1; GTSF1; HARS2; HAT1; HAUS3; HBEGF; HERC4; HERPUD2; HIRIP3; HM13; HMGA1.
GABPB2 controls expression of HNRNPA0; HNRNPH2; HOXA1; HOXA11; HOXC4; HPS1; HPS5; HSP90AB1; HSPA8; HSPH1; HYAL2; IDH3G; IGF1R; IKBKB; IL11RA; IL12B; IL13; IL18BP; IL2RA; ING2; ING4; INO80E; INTS3; INVS; IQGAP1.
GABPB2 controls expression of IRF2BPL; ISCU; ISG20L2; ITFG1; ITGA11; ITGB7; ITPR2; ITPR3; ITPRIPL1; JPH4; JUNB; KAT5; KAZALD1; KBTBD4; KDF1; KICS2; KIF3B; KIF4A; KIF5B; KLHDC4; KTN1; KXD1; KYAT1; LAMC1; LANCL3.
GABPB2 controls expression of LAPTM5; LCMT2; LCOR; LCP1; LCP2; LDOC1; LEPROTL1; LIMD1; LIMD2; LIME1; LIMK2; LIN28A; LINC03124; LMAN2; LOXL3; LPXN; LRRC41; LRRC59; LSM1; LSR; LTBR; LTO1; LZIC; MAD2L1BP; MAGED1.
GABPB2 controls expression of MAGED2; MAP4K2; MAP9; MAPRE1; MARK1; MARK3; MBNL1; MED26; METTL25B; MFN2; MFNG; MGAT4A; MIDEAS; MINDY1; MITF; MKRN3; MLEC; MLF2; MMRN2; MOCS3; MON1B; MORC3; MORF4L2; MPDU1; MRPL3.
GABPB2 controls expression of MRPS18B; MRPS21; MSANTD2; MTCP1; MTF1; MTMR14; MTMR4; MTPN; MUCL3; MYG1; MYO19; NAA30; NAA50; NAA60; NASP; NCAM1; NCBP1; NDN; NDRG1; NDUFS3; NEDD8; NF1; NFATC3; NHERF1; NIF3L1.
GABPB2 controls expression of NIPAL2; NIPAL3; NIPBL; NKIRAS2; NME1; NME2; NMNAT1; NMRK1; NOL12; NPAT; NPTX2; NRAS; NRBF2; NSD1; NUDT21; NUFIP1; NUP153; NUP155; ODAD3; OMA1; OPA3; OSTF1; PACC1; PAFAH1B2; PAFAH2.
GABPB2 controls expression of PAIP2; PALB2; PATJ; PATZ1; PAX6; PCBP1; PCBP2; PCBP4; PCDH7; PCED1A; PCGF1; PDIA3; PDLIM2; PDZD7; PER1; PER2; PEX2; PEX7; PFKFB1; PHB2; PHF12; PHF20L1; PHF23; PHF6; PHKB.
GABPB2 controls expression of PICALM; PICK1; PIGC; PIGF; PIGO; PIGW; PIH1D1; PIK3CG; PIK3R2; PIK3R4; PILRA; PILRB; PKIB; PKN1; PLA2G4D; PLCB2; PLCB3; PML; POGZ; POLH; POLL; POLR2H; POLR3D; POMP; POU3F3.
GABPB2 controls expression of PPAN; PPIL3; PPME1; PPP1R10; PPP1R11; PPP1R14C; PPP3CA; PRADC1; PRDX5; PREX1; PRF1; PRIM2; PRKAB1; PRKACA; PRKACB; PRKAG1; PRKAG2; PRKCSH; PRTN3; PSENEN; PSMB1; PSMB7; PSMD13; PSME3IP1; PTBP3.
GABPB2 controls expression of PTGR3; PTPN1; PTPN2; PTRH2; PYM1; PYROXD1; R3HDM1; RAB11B; RAB1B; RAB2B; RAB4B; RAB5C; RAB7A; RABEPK; RAE1; RALB; RANBP1; RAP2C; RARB; RBM22; RBMS2; RFC4; RGL2; RGS14; RGS3.
GABPB2 controls expression of RHOA; RHOT2; RHOV; RIN1; RING1; RINL; RIPK4; RIPOR1; RLIM; RMC1; RNF20; RNF4; RNF44; RNMT; RNPS1; ROM1; RPA2; RPL27; RPL32; RPL34; RPL34-DT; RPL37; RPL41; RPS11; RPS18.
GABPB2 controls expression of RPS6; RPS6KA3; RPSA; RSPRY1; RTEL1; RUNDC3A; SAMSN1; SART3; SCAMP2; SCAMP3; SCRT2; SDHAF2; SEC11A; SEC13; SEC23IP; SEC24C; SEC31A; SEMA4C; SEPTIN1; SEPTIN10; SERINC1; SERINC2; SEZ6L2; SF3A1; SF3B3.
GABPB2 controls expression of SF3B4; SGO2; SHC1; SHC3; SIK3; SIPA1; SIRT3; SIT1; SLAMF9; SLC12A4; SLC26A9; SLC30A7; SLC35B3; SLC38A10; SLC39A11; SLC39A13; SLC39A6; SLC39A9; SLC41A1; SMARCA1; SMC6; SMU1; SNCAIP; SNCG; SNHG29.
GABPB2 controls expression of SNIP1; SNX16; SOCS4; SOST; SOWAHC; SOX10; SOX2; SPG21; SPRR4; SPRY2; SPTY2D1; SRP54; SRSF4; SRSF9; SSBP3; SSH2; SSR4; ST7L; STARD13; STK10; STK35; STK4; SUGP1; SUMO1; SUPT16H.
GABPB2 controls expression of SUPT5H; SUV39H1; SVIL; SYNCRIP; SYNJ1; SYNRG; SYT5; SZT2; TADA3; TAF10; TAF11; TAF2; TAF5; TAF5L; TAF8; TAX1BP1; TBC1D10C; TBCC; TBP; TBX6; TCF12; TCF7; TCOF1; TCTA; TEAD3.
GABPB2 controls expression of TENT5A; TFE3; TFRC; TGIF2; THAP11; THAP5; THG1L; TIMM10B; TIMM17A; TIMP4; TJP2; TLK1; TLN1; TLR4; TM2D3; TM9SF1; TMBIM4; TMEM127; TMEM128; TMEM154; TMEM156; TMEM167A; TMEM208; TMEM33; TMEM62.
GABPB2 controls expression of TMEM9B; TMUB1; TMX1; TNFRSF13B; TNKS; TNNI2; TNPO3; TNRC6A; TNS2; TOMM22; TOMM40; TOR4A; TRAPPC12; TRIM39; TRIM41; TRIM44; TRIP13; TRMT112; TRMT2A; TRMT2B; TRO; TRPV2; TSSK1B; TSTD2; TTF1.
GABPB2 controls expression of TTPAL; TUFM; TUSC3; TUT1; TWIST1; TXN2; TXNDC12; U2AF1L4; U2AF2; UBE2D3; UBE2F; UBE2L3; UBE2N; UBE2V2; UBE4A; UBR4; UBXN1; UFC1; UFD1; UGGT2; ULK4; UNC13D; UPF2; UQCRH; USB1.
GABPB2 controls expression of USE1; USF1; USPL1; UVRAG; UXT; VAMP8; VASP; VAV1; VCAM1; VEGFB; VMP1; VPS13B; VPS16; VPS52; VPS53; WDFY4; WDHD1; WDR1; WDR48; WDR55; WDR73; WDR74; WDR83OS; WFDC3; WIPF1.
GABPB2 controls expression of WIPI1; XCL1; XCL2; XPO5; XRCC4; YJU2; YKT6; YRDC; YTHDF3; YWHAB; ZBTB10; ZBTB11; ZBTB26; ZBTB41; ZBTB7A; ZC3H10; ZCCHC24; ZCCHC9; ZDHHC5; ZER1; ZFAND3; ZFP3; ZFP64; ZFYVE16; ZMAT3.
GABPB2 controls expression of ZMYND8; ZNF184; ZNF22; ZNF22-AS1; ZNF23; ZNF24; ZNF322; ZNF35; ZNF384; ZNF394; ZNF408; ZNF485; ZNF512; ZNF585A; ZNF585B; ZNF646; ZNF655; ZNF668; ZNF687; ZNF768; ZNF79; ZNF830; ZRANB2; ZSCAN20.
GABPB2 has its expression controlled by E2F1; GATA1; LEF1; MAZ; MYB; NRF1; REPIN1; STAT1; TCF12; TFAP4.